# TBX3

Organism: Homo sapiens
Source: Harmonizome dataset ChEA Transcription Factor Targets
Set type: transcription factor
Association: target gene-transcription factor associations from low-throughput or high-throughput transcription factor functional studies
Measurement: association by data aggregation

T-box 3. This gene is a member of a phylogenetically conserved family of genes that share a common DNA-binding domain, the T-box. T-box genes encode transcription factors involved in the regulation of developmental processes. This protein is a transcriptional repressor and is thought to play a role in the anterior/posterior axis of the tetrapod forelimb. Mutations in this gene cause ulnar-mammary syndrome, affecting limb, apocrine gland, tooth, hair, and genital development. Alternative splicing of this gene results in three transcript variants encoding different isoforms; however, the full length nature of one variant has not been determined. [provided by RefSeq, Jul 2008] (NCBI Entrez Gene Database, 6926)

Genes (990):
GPC6, GPR83, CHL1, B3GNT7, POU5F1, NBR1, GLDC, ADGRE5, DIAPH3, RFC3, HACE1, THBS2, POLQ, MTX2, TMEM245, GALR1, CREB5, GSK3A, PEG3, SFXN3, SNX10, HOMER3, TMEM100, USP48, SLC7A7,
MYO1B, KLF5, SERTAD2, RASSF10, PPARGC1A, GMPR2, CNPY1, IFT22, HAND1, FBXL19, RPL14, SARS1, ATXN10, MAPKBP1, KCNIP4, NCLN, NUDT13, DDX23, OVOL1, DENND2C, PIPOX, KCNH5, EFR3A, OPRD1, PRSS54,
GTPBP2, FBXO22, TANGO6, VWA3B, MTMR3, NUFIP2, HUNK, CDH12, INA, PXK, GHR, PDE6D, C1QTNF1, LITAF, TLL1, NTRK2, FASTKD1, MED17, FZD2, SLC12A3, NFIB, ZBTB44, ATAD5, JADE1, SYT3,
FLT1, PTGER2, OTUD5, NEGR1, LRRC14B, FRMPD1, RAP1B, CAVIN1, CD86, XRCC2, PATJ, OR5B21, TMEM43, PPP1R9A, DNAJA2, ZNF608, PRDM1, ANK1, RIMS2, SMOC2, TFAP2A, LEFTY1, SMPDL3B, ZNRF1, COL18A1,
SCNN1G, SKI, CAPN15, TMTC1, HOXB1, ALK, MDC1, RIMS1, POU4F1, CADPS, RFX3, HRH4, ANKRD13A, GYPA, SH3PXD2B, NUP42, CAMTA1, YBX3, PUM3, SPMAP2L, TRAPPC9, WAPL, AVEN, STARD13, CNR1,
SMCR8, SULF1, SNX27, SOX5, NEIL3, DNAJC18, ARG1, TLK1, TRAPPC6B, CPD, RIF1, EPHB1, SCN8A, MFSD6, ABTB3, AMMECR1, FZD8, MRPL34, LMX1B, ZNF687, NUDCD1, TIMM22, FAT1, ODF1, ZNF827,
SLC38A2, PNPLA6, XRN2, RBFOX1, OSBPL5, DOK5, RAF1, MAD1L1, ANKLE2, ETFBKMT, SESN2, SLC28A1, DTWD1, FGFR2, UTS2R, COL13A1, UTRN, RPL18, ZNF428, INTS9, DOCK1, NPL, THSD4, MAGI1, KCTD3,
CREBL2, DNASE1, TNFAIP8, TCEA1, THAP12, POLR3B, APOBEC1, SIT1, EGF, AADAT, MAP1B, DKK1, ZDHHC2, TCP11L2, ELAVL2, NUTF2, LGI1, APBB1IP, OR2Z1, PDIA5, ADGRD1, ICE2, HSP90B1, SOX9, TFAP2C,
SCARB2, BSND, GBE1, CLEC16A, ZIC5, ANP32A, HHIP, CHST10, SIPA1L3, PRKD1, DFFA, COCH, UPK1A, SLC39A14, SIPA1L2, PLXDC1, M6PR, KCNK13, PCDH15, CEP112, ZBTB7B, KRTAP13-1, ADGRL2, ABLIM1, FANCL,
UNK, LIFR, EPC1, RTN4IP1, DACT1, IGFBP7, SYT7, LTA4H, C1orf159, WNT16, RPN2, SAP130, ABHD8, DTNB, PTH1R, UGT1A1, NUBPL, ZNF616, ZFP42, PDE4D, FUBP3, ZNF502, TMEM106B, CNOT6, CCDC85A,
CTBP2, TIMM13, NUS1, TMEM132D, DMRT1, RAB6A, FAM110C, ADD3, HCFC1R1, ZNF565, FRYL, DLG4, SPRED1, CHST3, CTIF, THAP11, PPP6C, DAAM1, CTF1, DGUOK, CORIN, CSGALNACT1, LDOC1, CHMP4B, FARSA,
CTLA4, PLCG2, CSRNP1, PLEKHA4, SEMA6A, LYZL1, COL14A1, LARGE1, VCPIP1, PMS1, CHRDL1, CELSR1, GRAMD2B, SPTBN1, CSMD3, PRRC2A, ZNF208, ACKR1, RSPO3, FRMD4A, DESI2, GGTA1P, HK1, SEZ6L, CTDP1,
QRFPR, EML6, DAGLA, OPA1, ZIC3, CD244, KLHDC7A, LHX6, ALKBH8, PEX11G, DCSTAMP, STC2, BARX2, CRKL, MAX, INPP4B, CBY2, MYO3B, ITGA9, COBL, ARL4C, RHCG, NDUFS5, ATOH7, CLPB,
RAB39B, ECHDC2, NOS1AP, PLXDC2, OR1M1, SEC61B, TMEFF1, KCNH8, KLF9, PREP, CNOT2, RMP64, ZNF423, GPBP1, ETS1, TTC29, ATP2A2, RPGRIP1L, CRH, SFMBT2, CYP4F8, NELFA, FOXN3, ID3, MAP4K3,
TYRO3, SLC25A40, MCM5, PCDH7, CALCOCO1, RABAC1, RPS6KA1, MAF1, PTCH1, LY86, PINK1, INPP5A, ELP6, LRFN2, SCOC, NT5E, IMMP2L, LRIG1, YES1, TMEM51, FBLIM1, TMEM9, EBF1, LOXL1, PHB1,
AP4E1, CNGB3, GLIS3, SI, MMP2, TENM4, PAPPA, PGK1, STRIP2, HDAC9, CTPS1, DNMT3B, ZFP90, RPL11, TLE3, CD9, FAR1, CACYBP, MLLT6, DNMT3A, PPHLN1, CACNA1C, ZNF704, MAPRE2, CPNE8,
JARID2, EFCAB11, MED12, GPC4, SLC6A15, MCM2, ARHGEF1, TSNAXIP1, MYO10, SSH3, MTF2, LRRC20, GSX2, LRP2, UNC13C, AP2M1, ING2, SCG3, SEMA5B, FSTL5, SUMO3, EPS15L1, ST3GAL2, ASTN2, MCF2L,
MSL1, CTNNA1, MSRA, FBXO27, ACACB, RGS1, IZUMO1, DIP2C, EOMES, ZHX2, MYO9B, DPEP3, NKX6-1, KCTD15, NTN1, TRPM3, GLCCI1, PDIA6, RXRA, LEF1, STAU1, MCL1, SPATA9, SCN3A, PPM1A,
A1BG, NPAS3, AXIN2, ARHGAP17, PTPRT, AK5, SLC35F4, CBFA2T2, PHKG2, NCAM1, KCNA3, FHDC1, CLSTN2, CNTN1, BACE2, HMGXB4, PCCA, PHC1, TDH, LTN1, RPUSD4, SCN5A, BTBD9, AHI1, ZRANB2,
HAS3, TRAM2, GFM1, CSPG5, PLD1, KHDRBS1, LARS2, PRDM10, NT5DC3, GSPT1, ATG5, CD33, AEBP2, B3GNT1, SCMH1, ZNRF2, C2CD5, RYBP, PLEKHA6, SPAG17, PCDH9, SMYD2, SLC25A24, KIZ, IFT122,
GAN, ITPR2, RRS1, GATA3, NABP1, ITGA1, SQOR, CRYGS, ENAH, OSM, FREM2, PRKAR2A, SASH1, PDZD2, PPP2R5B, FAABTP, NPEPL1, RIN2, CCNC, APLF, REEP3, CLEC4M, DIS3, CDYL, GNG10,
S100A8, ABCF2, HDIP1, ASAP1, ZDHHC14, TCF21, STXBP4, BTG1, TMEM232, SHISA6, HEG1, NUCB2, SAXO6, AKT2, PCMTD1, CTU1, LIPC, DPPA3, ABCC2, PDCD6IP, ZNF385B, EIF4A2, SOX4, AUTS2, TRIO,
PLCL2, SLC1A3, CIITA, TMEM130, DIAPH1, NUAK1, EXD1, ANXA10, DDX47, FILIP1L, HSD17B3, ABCD4, ANKRD12, EXOC5, KLF7, YPEL3, ADK, GFUS, ASPH, DOCK2, ATG2A, RPTOR, PITRM1, RASIP1, SKP2,
CABIN1, TNPO3, ZRANB3, ADAMTS2, FBXO47, FAHD1, LRIG2, RASEF, TWF2, MAPK10, STIM1, MYBL2, HESX1, CHN2, ZNF706, EGR2, ST6GALNAC3, ST8SIA1, TPK1, SLC9A9, ATF5, EFCAB3, MDM2, SFI1, GLIS2,
YPEL2, VCAN, EPS8, PIP5K1A, GSE1, SKOR2, ZNF521, STMND1, PTPN3, GZMK, LTBP1, LHFPL6, MID1, TEDC1, PIGM, TNFRSF19, SRRM4, ARHGEF10, KLF4, PRKG1, CYRIA, RFFL, NR2E1, EPB41L3, DTWD2,
CHCHD3, CHST15, NPHP3, PALLD, BAG1, MORC1, GTF2H4, CCNL1, LZTFL1, GDF6, ARID5B, C6orf118, CHD2, RAD23B, IRX6, OR10K2, SMARCA5, FAM124B, FAM53A, TP53BP1, SALL4, HACL2, MELTF, EDEM3, HSPB8,
SNRNP48, IFRD2, ZCRB1, SPECC1, MSTN, GLI2, GPR151, THNSL2, FRZB, ORMDL3, POLR3K, NICN1, TRRAP, LEMD1, EHMT1, LNPEP, NEDD1, PAFAH2, KCNJ9, KIT, CATSPERB, SLC12A4, INTS14, TRIL, TTLL8,
ADAMTS6, PLF, EEA1, PDE7A, ARHGAP10, BAIAP2, DNAJC1, BBS9, IL6ST, NR2F6, COL4A6, SVIL, IFT74, B4GALT1, TCEANC2, OLFM1, SPIRE1, SOSTDC1, ERMP1, SPMIP9, FIG4, CHIC2, FARS2, METRNL, OASL,
CDK14, SNX19, RHPN2, PTPRG, ZMAT5, NCOA1, SP8, OTX2, SRP9, SHISA2, IYD, NCOA3, SLC8A3, FAM78B, NR1D1, RNF220, VSTM4, METTL17, SETD6, DYNC1I2, RALGPS2, BMP4, RAP1GAP2, PRKCB, TRIM36,
C5orf52, GALNT14, DSTYK, PNPLA7, KLHL28, PLEKHH2, NR5A2, NSMCE2, CDH4, PAX6, KANK2, NCOA7, ERBB4, SPAG16, ZSWIM4, CASZ1, RAB12, PIGK, DLGAP4, ADAM19, KIAA0825, EZH2, CACNA1S, RAB10, DTD1,
EIF4EBP1, PPM1F, SEC63, COPS5, NKX2-1, WASHC5, STK31, NXNL2, STX11, PPP2R5E, YIPF5, BARHL2, ZNF560, CFAP418, NFATC4, KCNA2, CLTC, CRYGN, TBC1D1, IPMK, PDE7B, SALL1, GRHL2, AGR3, GOT2,
RNF152, APOB, C1QTNF3, FTO, COL16A1, GJA1, HAUS8, RNF150, GALNTL6, TXNL1, APPL2, AZI2, KIF21A, VPS35L, RELN, ARMC2, COL23A1, MMACHC, PAQR8, RAPH1, MTSS1, EXT1, NRF1, IFITM2, PTGR3,
KATNAL2, INVS, ZFYVE1, BRME1, SPOCK1, SKAP1, H2AC11, VANGL1, CLYBL, GRSF1, MYC, MRPL39, ARHGEF3, DAP, TERF2, RND3, CYB561D2, DHX58, AMPH, MTA3, SEPSECS, SOX6, FER, ULK1, OAT,
RPS24, SLC25A16, TRMT5, MYCN, IRAG1, SLC35A3, PPRC1, FGR, FLRT2, ZFYVE19, SNX17, LRBA, FOXO1, PDE3A, BDKRB2, AP2S1, PALM2AKAP2, ZBTB45, RDX, PRCC, FYCO1, ZWILCH, MYOF, RAB29, PCDHAC1,
SGK1, SERPING1, SLC35B4, OR2M3, JOSD2, SERINC3, DPY19L1, ARL4A, GTF2A1, ITPRID1, CFAP299, PLPP4, RALGAPA1, LARP7, HPS3, HOXB13, NACC2, NF2, MAGI2, CBR4, PLCB1, PNP, ALDH1B1, SERTAD4, BMI1,
ANKAR, CCP110, MMADHC, EPHB4, DR1, SIAH1, ABI2, SULF2, ZNF267, BANP, BUB3, GGPS1, NUDT21, TMEM161B, THSD7B, SIRT1, LIN7C, VTI1A, KCNH1, FLI1, DLGAP2, RSPH3, DPM1, RBPJ, WNT8A,
TOR3A, CHD1, IGDCC3, MTMR12, NOP14, ARSK, TOX3, EMP1, NR2F2, IQGAP1, DLGAP3, STK38, CSNK1A1, CNOT8, NDC1, TPD52, SAE1, RFX4, BCOR, SNCA, SEC16A, NEDD4L, TMEM115, MOB3B, GCNT1,
RPL41, DDIT4, CDKN2AIP, QTMAN, LOC101928761, FAM91A1, ISX, HEPACAM, PRDM16, TAFA4, CCDC141, SUSD6, PDE1A, KBTBD7, NPFFR2, MBIP, DAD1, IREB2, ZSCAN22, SLC44A3, GPRASP3, PRDM14, ELOVL6, RANBP10, SENP6,
ID2, MBP, CAMKMT, MYRFL, PEMT, STK32B, GALNT10, EDIL3, CDK5RAP2, PRDM5, FBXO8, NUP88, ACACA, USP5, FOXP4, FAM13C, URI1, ZNF566, TOX, CCND2, GALNT7, HNF4A, NAA38, PHF12, ZNF609,
ZEB2, KLF2, ACSS1, ADAM12, LARS1, RGMA, TRH, PARVG, TNPO2, PJA1, ACSL5, RUNX1T1, ZNF688, MACROH2A1, PIRT

Link: http://www.ncbi.nlm.nih.gov/gene/6926
